Organism: Homo sapiens
Source: Gene Ontology annotations
Aspect: biological process
Evidence codes: IBA biological aspect of ancestor; TAS traceable author statement

Genes annotated directly (2):
- SLC35D1 (solute carrier family 35 member D1): involved in, IBA
- SLC35D2 (solute carrier family 35 member D2): involved in, TAS; IBA

Further genes annotated to more specific terms (12):
- SLC35A1 (solute carrier family 35 member A1)
- SLC35A2 (solute carrier family 35 member A2)
- SLC35A3 (solute carrier family 35 member A3)
- SLC35A4 (solute carrier family 35 member A4)
- SLC35A5 (solute carrier family 35 member A5)
- SLC35B1 (solute carrier family 35 member B1)
- SLC35B4 (solute carrier family 35 member B4)
- SLC35C1 (solute carrier family 35 member C1)
- SLC35D3 (solute carrier family 35 member D3)
- SLC35D4 (solute carrier family 35 member D4)
- SLC35G3 (solute carrier family 35 member G3)
- SLC35H1 (solute carrier family 35 member H1)

GO term: nucleotide-sugar transmembrane transport
The directed movement of nucleotide-sugars into, out of or within a cell, or between cells, by means of some agent such as a transporter or pore. Nucleotide-sugars are any nucleotide in which the distal phosphoric residue of a nucleoside 5'-diphosphate is in glycosidic linkage with a monosaccharide or monosaccharide derivative.
Identifier: GO:0015780
Parent terms: is a organophosphate ester transport; is a nucleobase-containing compound transport; is a transmembrane transport; is a carbohydrate derivative transport
Child terms with annotated genes: purine nucleotide-sugar transmembrane transport (2); pyrimidine nucleotide-sugar transmembrane transport (13)
